Danitin
Homo sapiens, DSigDB

Evidence: text mining of abstracts

Genes named with it (2):
- INS (insulin): PMID 22791118, 21261661, 22221434, 23918409, 20664824
- IL13 (interleukin 13): PMID 22123158, 24798432, 23799163, 22391079, 22525384, 22541408
